GO term: tRNA (cytidine-N5)-methyltransferase activity
Species: Aspergillus nidulans FGSC A4
Database: Gene Ontology annotations
Description: Catalysis of the reaction: a cytidine in tRNA + S-adenosyl-L-methionine = a 5-methylcytidine in tRNA + S-adenosyl-L-homocysteine + H+. This modification can occur on several residues, including cytidine(34), cytidine(40), cytidine(48), and cytidine(49).
Identifier: GO:0016428
Synonyms: tRNA (cytidine-5-)-methyltransferase activity; tRNA (cytosine-5-)-methyltransferase activity
Parent terms: is a tRNA (cytidine) methyltransferase activity
Aspect: molecular function
Evidence codes: IBA biological aspect of ancestor; IEA electronic annotation

Genes annotated directly (1):
- ANIA_00757 (tRNA (cytosine-C5-)-methyltransferase): enables, IBA; IEA
